Organism: Homo sapiens
Source: Enrichr library DisGeNET
Set type: genes associated with a disease
Resource: https://www.disgenet.org

Genes (47):
AFG3L2, ANO10, AR, ATXN1, ATXN1L, ATXN2, ATXN3, ATXN7, BEAN1, CACNA1A, CACNA1F, CACNA1G, CALB1, CASP3, CCDC88C, CIC, CWF19L1, DNAJB1, ELOVL5, FOXC1, GFI1, GRID2, GRM1, KPNA3, LY6E,
MME, MPI, MYD88, NOP56, PPP2R2B, PRKCG, PVALB, RBM17, RUBCN, SCYL1, SNX14, SPTBN2, STUB1, SYT14, TDP2, TGM6, TK2, TRPC3, TTBK2, UBA5, VWA3B, WWOX

Gene list: Spinocerebellar Ataxia Type 6 (disorder)
